microRNA set: elongation factor-2 kinase activity (GO:0004686)
Species: Mus musculus
Database: miEAA, GO Annotations indirect mature

microRNAs (2):
mmu-miR-125b-2-3p mmu-miR-17-5p
